# SP5 (Sp5 transcription factor)

Organism: Homo sapiens
Source: ChEA3 tissue library, prostate
Content: genes co-expressed with the factor in samples of this tissue

Co-expressed genes (300):
RP11-700F16.2, PPP1R3G, MYLKP1, CTD-2275D10.2, LRRC14B, FEZF2, PNKD, MRPL50P1, TM4SF19-DYNLT2B, TNXB, PRSS46P, RP11-550I24.3, PRDX2P3, ZDHHC19, BCL2L12P1, MAS1L, Z95704.3, SEPHS1P6, AC069257.6, MCFD2P1, RP11-756P10.1, ZNF603P, AC096649.1, CTC-447K7.1, RP4-801G22.3,
RP11-451H23.1, AQP12A, AC092578.1, AC007969.4, RP11-478C6.1, MTND3P16, RP4-771M4.2, RPS17P1, RPL3P13, RP4-633H17.2, MTND4LP17, RP11-136I13.1, RP3-336K20__B.2, RP11-270B14.1, RP11-122G18.9, GTF3AP1, LIN28AP1, KRT18P63, CTXN3, VN1R13P, RP11-690C23.3, AMDHD1, AC016561.1, RP11-517B11.6, RP4-682E18.1,
DPPA2P3, CTD-2593A12.3, C1orf185, MSGN1, AQP12B, CYCSP12, ELOCP21, AC092159.1, C3orf22, RP11-373N24.2, RP3-522D1.2, AC092933.3, UBL5P3, ACOT12, RP11-731C17.1, RP11-98D18.7, H1-8, RP11-435F17.3, EIF3KP1, PABPC1P7, SLC12A5, PRSS45P, RP11-369K17.2, AC005041.11, FAM170A,
CTD-2301A4.1, IL17B, DAP3P2, RP11-447H19.4, TLR9, DND1P1, MRPL57P3, RP11-480D4.4, ASS1P7, GUSBP6, BRD9P2, A4GNT, AC069213.4, RPSAP39, NPY5R, RBMXL3, UBTFL8, GALNT17, RP11-668G10.2, RPL7P17, HTR1F, ZNF366, ADRA1B, RP11-440D17.5, LRRC26,
RPL6P9, CTD-2522B17.8, RP11-492I2.1, RP11-416H1.1, RP11-764I5.1, RP3-520B18.1, OR13Z3P, RP5-837O21.2, CTD-2235C13.1, RP11-669B18.1, RPL23AP40, SMIM23, TMED11P, GTF2F2P1, POU4F3, RPL17P17, CTC-563A5.4, RP11-449H3.2, TVP23BP1, PCDHGA12, HUS1B, RP11-648M2.1, DUX4L9, HSD3BP3, C5orf52,
RP11-10L12.1, RXFP3, RP11-457M11.6, RP11-332L8.1, GAPDHP47, ACTG1P1, CFAP100, ZBTB47, MTCO2P21, GNAT1, HSPE1P23, OTX1, RP11-530A18.1, AC016577.1, MARK3P3, OR7E122P, RP11-201K10.3, C2orf72, ALG1L6P, AFP, ZFHX3, SNAI1P1, AC007919.19, RP11-206P5.2, RP11-72K17.1,
PLCZ1, RP11-57B24.1, COX6B1P5, CTD-3214H19.12, RP11-708J19.3, AOX3P, RPL21P42, ADRA2C, AC015977.5, ROPN1, ALG1L7P, RET, RP11-478C6.6, CPA3, FOXD4L1, SPINK8, GPX5, KRT18P15, SOX30, IRS1, OR14L1, RP11-466G12.2, RP11-123J14.4, SETP11, PCDHA3,
TMED10P2, RP11-546B8.3, RP11-780M14.1, IL38, RP11-447L10.1, RP11-395L14.13, TRIML1, HMGB3P3, RP11-192H23.4, NKAPL, RP11-157J24.1, SLC31A1P1, HELT, RP11-10K17.3, COX20P2, DDX11L10, HTRA3, SLC38A9, PDHA1P1, ZNF474, SLC25A31, HMGA1P2, RP11-798K23.5, SPZ1, DDTP1,
RP11-379K17.5, GMPSP1, RP11-427P5.3, BCL9P1, ANO7, LTBP4, PLSCR2, TMIE, SPATA9, MICOS10-NBL1, CTD-2195M15.1, LMX1A, ALLC, PCDHB4, C1orf115, GCNT2P1, ADCY9, GPR150, SLC7A5P2, AC011242.5, CCDC185, ACOX3, MTATP6P13, RP11-529A4.4, CTDSP1,
UNC5A, RP1-130G2.1, RPS14P8, RP11-72M10.4, SEMA4G, CTD-2015H6.2, DAZL, RP11-420L9.2, IL4, STUM, RASD1, FOXP4, RAB5CP2, RP11-26H16.4, SETP17, RP11-45M22.4, RP11-528A10.2, TMPRSS11GP, GABRG1, GAPDHP59, PTPRN2, LTC4S, PLAC8L1, AC016894.1, RP11-390G14.1,
KCNMB2, RPL12P21, SLC17A3, RAB11FIP5, SLC23A1, SLC45A3, AC118758.1, NAT8B, SEPHS2P1, AF196972.3, FZD7, TAFA1, RPL7P18, TMEM175, MYL2, TRPM4, NEU4, ADAD1, CACNG4, DCLK3, ZKSCAN8P1, VN1R20P, EMILIN1, WBP11P1, RP1-276J11.3,
SOX14, CTC-428G20.1, ARHGAP42P5, ALMS1P1, TXNRD3, SYNPO, C1QTNF2, TEKT4, PKD1P1, AC020550.7, GUSBP4, RP11-381E24.4, HGFAC, DKK2, RP11-83A24.1, B4GALT7, RPLP1P6, RP11-447H19.3, TRIM61, CHRNA2, CCDC142, SLC6A7, RP11-529H22.1, HMCN2, RP5-966M1.6
